Organism: Homo sapiens
Source: miEAA, miRTarBase mature

microRNAs (1):
hsa-miR-335-5p

microRNA set: JAKMIP1
